# ovarian serous carcinoma

Organism: Saccharomyces cerevisiae S288C
Source: Alliance of Genome Resources disease annotations
Evidence codes: IEA electronic annotation

An ovarian carcinoma that has material basis in the lining of the ovary and produces a serum-like fluid.

Associated genes (1):
- TEP1 (putative phosphatidylinositol-3,4,5-trisphosphate 3-phosphatase): marker via orthology, IEA based on PTEN (Hsa)

Identifier: DOID:0050933
Synonyms: serous carcinoma of ovary
Parent terms: is a ovarian carcinoma
